lung saccule development
Bos taurus, Gene Ontology annotations

The biological process whose specific outcome is the progression of a lung saccule from an initial condition to its mature state. The lung saccule is the primitive gas exchange portion of the lung composed of type I and type II cells.

Identifier: GO:0060430
Parent terms: is a animal gross anatomical part developmental process; part of lung alveolus development
Child terms with annotated genes: alveolar primary septum development (1)
Aspect: biological process
Evidence codes: IEA electronic annotation

Genes annotated directly (1):
- FGF10 (fibroblast growth factor 10): involved in, IEA

Further genes annotated to more specific terms (1):
- STRA6 (signaling receptor and transporter of retinol STRA6)
